Organism: Homo sapiens
Source: ChEA3 tissue library, muscle
Content: genes co-expressed with the factor in samples of this tissue

Co-expressed genes (300):
PDS5A FNDC3A AQR ZNF12 CAND1 SS18 CEP290 TASOR DNAJB14 MOB1A SMARCAD1 ATF2 SUDS3 GDI2 SRPK2 TMEM123 NSD3 ASCC3 MIS18BP1 SMARCA5 PSEN1 SMAD5 ZNF260 CSNK1G3 PRPF40A
YEATS2 MIB1 UBA6 RO60 XRN2 APPBP2 UBXN7 DDX50 WASHC4 ATP11B TPR PLEKHA8 AKAP10 GOLGB1 RLIM WDR48 KIF2A HPS3 NFXL1 SP3 LRRC58 ETAA1 EIF2AK2 RLF ZZZ3
MAGI3 PAFAH1B2 TOPORS REST ZBTB41 PIK3C2A ZDHHC20 ACAP2 CFAP97 LCA5 AFF4 GNB4 CAPRIN1 CEP120 SENP1 BRWD3 ETNK1 ITCH ARID4B LDAH PTAR1 ZSCAN12 IFIT5 RSF1 SNX14
SF3B1 ZNF286A SPICE1 POT1 MIER1 TTC3 KIAA0753 ERO1A APAF1 ZFR PTBP3 MANEA PJA2 PRKCI THOC2 REEP3 STAM2 MAN1A2 DCAF17 EXOC1 ZMYM1 NUFIP2 CDK19 ZNF292 MEX3C
CTDSPL2 ZNF654 TCF20 TRIM33 POLI TRIM5 VPS35 HIF1A ADAM10 AKT3 KDM5A SLC71A1 COPB2 ROCK1 IQGAP1 ANKIB1 TMOD3 KLHL9 WDR11 TP53BP1 VPS4B TNPO1 ATF6 CD2AP ZBTB1
TENT4B NUDCD1 SLC39A10 FUBP1 LPIN2 COPB1 ARFIP1 CEP162 PTPRK KDM5B SLC39A9 PPP1R12A POFUT4 SACM1L PLEKHA2 R3HCC1L CLTC PARP4 BOD1L1 RPE CEP295 COG3 TMEM263 EXOC5 LHFPL2
SPIN1 BBS10 ASB7 TIPARP TMTC3 CEP57 PSD3 BBS12 TMX1 TCF12 ZNF184 TRIQK CMTR2 ZNF451 AKAP11 TCP11L1 PHF3 SCRN1 PRR14L SLC5A3 GOPC RBM27 SRBD1 VPS41 PRKD1
TBL1XR1 ADAM17 AK4 ARB2A TAF2 BBS7 SOAT1 TRIM59 SAR1A DNAJC3 RAB2B SOCS4 SUCO RBBP9 BNIP3L GNAI3 VIRMA CHD8 CCDC14 GMPS AP3B1 KIAA1586 NECTIN3 MYO6 CREB1
PDCD6IP RAP1GDS1 BRCA2 TMED10 TWF1 CANX NRAS CCNT1 SIKE1 TRPM7 LEMD3 ECT2 RIMOC1 PGM2 PHF14 TRPC1 ELMOD2 CCDC50 ZNF625 ATP7A PDGFC TBC1D5 NAP1L1 CD164 PIP4K2A
RNMT SEC31A CNOT8 SLC2A13 UHRF2 ZNF280C GNS CCDC88A SCARB2 CPSF3 TAF1B PDZD8 HEATR1 TUT7 BCAT1 LRRCC1 RBMS1 KCTD3 PPP4R2 RBPJ TOM1L1 PDE10A ELF1 KLHL42 RYK
PKN2 NBN PIBF1 SKIL TBK1 SYT1 N4BP2 SPART CILK1 DOCK7 EIF2AK4 SNX6 RAB22A FNDC3B MASTL ZNF329 RP11-382A20.3 ZNF28 STX6 ZNF148 CPNE3 TDP1 ATM RAB3GAP2 DYNC2H1
CCDC6 ZNF84 HS2ST1 RAB8B DHX15 BTAF1 PHACTR2 PPIL4 CDC73 LMAN1 SLC30A7 TMED7 WDR75 WAC NPAT TM9SF3 IFI16 ACTR8 HSPA13 ATR DZIP1 P4HA1 ARFGAP3 SBNO1 LIN7C

Transcription factor: BBX (BBX high mobility group box domain containing)
